Gene set: FOXS1
Species: Homo sapiens
Database: Harmonizome dataset JASPAR Predicted Human Transcription Factor Targets 2025
Description: forkhead box S1. The forkhead family of transcription factors belongs to the winged helix class of DNA-binding proteins. The protein encoded by this intronless gene contains a forkhead domain and is found predominantly in aorta and kidney. The function of the encoded protein is unknown. [provided by RefSeq, Jul 2008] (NCBI Entrez Gene Database, 2307)
Link: https://ncbi.nlm.nih.gov/gene/2307
Set type: transcription factor
Association: target gene-transcription factor associations predicted using known transcription factor binding site motifs
Measurement: association by computational motif search

Genes (2500):
H4C15, H3C7, CLEC1B, TMEM225B, SPATA17, ADH7, H2BC4, TCEAL6, PCDHA2, OPN1MW3, NMUR2, ZBTB10, CSF2RA, ACVR1B, DUT, OR5D14, BUB1B-PAK6, OR5M1, ZIM3, CP, PTP4A1, SH3BGRL, SCN3A, NPVF, TLR1,
BPNT1, GSTO1, VPS53, ACSL5, HVCN1, ZC2HC1B, VTA1, HEPACAM2, MAN2A2, MAGED1, CASD1, USP30, ST6GALNAC3, CDC73, ABHD12B, PAX5, OR8H3, VAPB, ASAH2, KRTAP5-11, IFIT1B, KRTAP2-2, MMP12, OR5V1, SDR42E2,
IFNA16, PMEL, DMTF1, TOX4, ATXN1L, ATP5PB, ST18, RGS1, CDH19, IFNA10, PDE4D, TRIM51G, DSPP, TAS2R19, METAP2, CUL1, ZNF705A, BCHE, MS4A12, PCDHGA5, NMI, STEAP2, CALM1, NUDT13, ASB4,
OR4P4, SUPT20HL2, RPP30, KIAA0408, CD99, KCTD18, CSNK2A2IP, PABIR3, CLEC2A, KRTAP11-1, ZNF217, OCLN, TRMT9B, MAGEA9, AMY2B, PLRG1, DHRS7, EIPR1, BRPF3, SULT1C4, PDE8B, TTC21B, ICOS, NCKAP5, OR4K14,
OR4F17, PRPS1L1, NAGK, FABP9, NIPSNAP3A, FCRL1, OR4F29, OR4F21, SSR3, OR4F16, ANKRD55, COPS2, KCNRG, HEXB, MAGOHB, GALP, TJAP1, DEFA4, OR4A15, LPAR4, A1CF, LUM, OR8K5, CEP15, IFNA7,
ZMYND11, CBLN2, TLR6, MUC15, CRIPTO3, NDNF, RNASE7, ZNF577, C1QTNF7, SH3BGRL2, SERPINA9, HEATR9, CCR5AS, GJA9, RTP1, SPNS1, PNISR, UFL1, TRIM64, BTN3A3, SH3RF2, CSN1S1, MSTN, SLC16A4, NOX3,
ATP13A5, GFRAL, ZNF674, TANK, KLRC4, MYCT1, FABP4, COL28A1, CD2, CTSV, RGS21, SERPINE3, NHLH2, IFNA21, PCDHA8, CNGB3, GPATCH2, PIK3CA, GDI2, OR4B1, PLCD4, BET1, SUMO4, OOSP1, FGG,
SLAMF7, LMO3, POLR1B, POU5F1B, SYNPO2, ABCB1, TVP23C-CDRT4, BMPER, KRTAP2-3, SSX2B, CYP7A1, GRXCR2, KRTAP19-1, EPHB1, SMIM9, PNKD, IFNA17, PTRH2, CRYAB, TAS2R40, MRAS, PLPP6, DEFB132, RASL12, IFI16,
GULP1, ZNF233, KLHL4, OR2L13, ANGPTL1, EEF1B2, NDUFS1, SLC38A3, AGXT, MBL2, GPRC6A, P2RY14, FETUB, TBP, FPGT-TNNI3K, PRRT1, SLC71A1, PRIMPOL, CATSPERB, CCDC43, ZNF532, FOLR3, KRTAP9-6, GLYATL3, OPN3,
OR2M3, CCDC190, DNAJB11, STX19, CTNNB1, SNX12, NCBP1, TSTD2, SLCO1B1, CT83, MYPN, LYPLAL1, OPRM1, TUBB6, KCNJ1, ADA2, CFH, MAN1C1, CHAC2, MAB21L1, CUBN, FDCSP, OR2A7, JARID2, FGF12,
DECR1, UGT3A1, SMARCA2, KANK1, ZPBP, FBN2, GIMAP6, FMO1, KRTAP5-7, SLCO1C1, OR10J5, TTF2, SPX, SLC22A1, H2AC11, KLF17, ANGPTL7, SEL1L, OR5AK2, SLITRK6, HOXB8, MARVELD2, STARD5, ARMCX5-GPRASP2, ASDURF,
PPP1R16B, XIAP, LY6S-AS1, OR5B3, TOR1AIP1, KRTAP13-1, SERPINI2, HADH, OR5H2, PEX5, KRTAP9-4, SLC25A46, KRTAP3-3, LACC1, ABCB11, RBMXL2, DEFB125, PNLIPRP3, TOGARAM2, FGFBP2, PBLD, KIR2DS2, TRUB1, SPEF1, ZNF3,
ZNF484, HRNR, NPIPB11, GLOD5, CEACAM21, FILIP1, ACACB, ABI3BP, CYLC1, DSCAM, SPDL1, OR2L5, FXR1, FAM177B, PCDHGA10, CENPVL1, RORA, HCRT, RALGAPA1, SLC22A9, NMRAL1, PIKFYVE, ADAMTS13, S100A9, DYTN,
TTC23L, TNFAIP1, IFT20, MAPK8, TIFA, PRKG2, TAX1BP1, TSHB, OR2F2, HLA-B, OR11H7, KRTAP9-8, DMRTA1, AGTR2, NMBR, TSPAN7, EXOC1, FMC1-LUC7L2, RNASE3, OR2G6, OR5T3, TRIM59, HTR3E, GUCY2F, GLYAT,
TMPRSS11A, GJB3, LOC105378220, FAM162A, JPT1, SLC9C1, OR4A47, TRIP4, PCLAF, DTNA, TAAR6, PCDHA10, PCDHB9, OR5K4, FASTKD3, VRK1, SLC19A1, PSKH2, KANSL1, RUBCN, FAM156A, DGKB, RAPGEF4, IFNW1, TMEM207,
CLDN10, NARS2, LRRK2, GALNT5, TNIP3, EXOSC9, KRTAP20-2, S1PR1, SUGCT, FBXL15, NDUFA5, MSMO1, OR2T33, BRIP1, SCN1A, FAM47E-STBD1, HDAC8, FAM204A, CRADD, RIPOR2, GLMN, UBE2Z, TSACC, FAAH2, RCAN3,
EPCIP, EYS, GNAT3, DORIP1, ATL1, SLITRK5, GATB, OR8U1, SERPINB10, SPDYA, TMEM260, KDM5D, EED, ZBED6, ZC3H11A, TPD52L3, ARL6IP5, SLC16A9, ACOD1, GFI1B, KCNK16, MPZ, IFNA4, KCMF1, DNAH6,
EID1, WTAP, AASDHPPT, GOLGA1, SNURF, HMGCS2, LACTB2, CD3E, ECM2, RBAK-RBAKDN, KIF20B, LTV1, CYP2E1, ANXA10, TTC5, POLR2K, IDS, SRY, TENT2, SPON1, FGB, PARP9, LRP12, RFESD, NUDT19,
VEPH1, EVI2A, HLA-DOA, CKMT1A, CKMT1B, REPIN1, SLC13A1, CCL23, KCTD3, OVCH2, GRM3, DBF4, MBTPS2, EIF2D, IRGM, PPP4R4, REEP3, EHBP1, IFNG, CPNE1, RGS18, CXCL5, ATAD2, ZNF397, HECTD2,
CLEC4G, THBS1, UBL7, LGMN, H3-5, SLC17A4, ZNF451, BICC1, GNPDA1, DDR1, SPRY3, USP18, RTN4IP1, INTS2, POLR3G, DNASE2B, MAGEA8, EXOSC2, CLDN18, EVI5, TLR7, OR4C6, NXPE1, MCMDC2, NCAPG,
PHF8, CXXC4, FAM174B, TPO, DUSP11, RXFP2, BRDT, UGT2B7, TCIM, MPG, BPIFB1, CYSLTR2, ARHGEF10, IL3RA, MMP8, DNAAF1, RGL4, SULF2, INSIG1, ERLN, KRTAP9-2, THBS2, STATH, TFAP4, MAPRE2,
DTHD1, KIFBP, DRC8, SLC2A12, TMEM272, MYRIP, SYT9, SULT1E1, OCRL, ZBTB40, ARRDC2, CDX4, GC, IFIT2, MED28, GNRH2, TAS2R8, MRPL47, NDUFB5, CAPNS1, ZSWIM4, RAB9B, GALNT3, NRP2, MROH9,
ATAT1, MMP7, F9, STK31, PDE1A, RSRC1, SPICP3, NSRP1, PPIAL4E, EBLN1, PPDPFL, BMP2, PABPC5, PTPMT1, CCNB1IP1, BPY2C, OR8H2, KLRF1, CD83, OR4K13, KLHL41, TGFB2, LLPH, MICAL1, KRTAP19-4,
TCP11X2, ZSCAN16, ADRM1, COBLL1, ZSWIM8, SPATA46, STMN2, OR2AK2, OR1D2, HMGN3, PRNP, FAM234B, TAS2R20, CPA2, KIR2DS4, RPL27, CDH11, OR5AN1, ASB17, OR4K1, CDK8, PHC3, MASTL, GPR146, KRT33B,
FBXO28, SSU72L5, PRSS58, CFLAR, PI3, KLHL9, DCSTAMP, TCEAL2, CEP63, BMX, CRYGS, RDM1, INPP1, CDKAL1, VN1R1, SELENOV, NPIPB12, TMC1, TAFA2, TMEM258, FEN1, OR10A7, CCNT2, SCGB1A1, ANKRD44,
CYP4A22, SPACA3, CASP5, COMMD10, SNAI2, KRT1, UQCRHL, PPP2R5B, CNOT2, EMB, PCDHGA12, SWT1, ANKRD12, RPS3, SCYGR3, OR1J4, FRMD6, MYOM1, RFPL4A, FYCO1, EPG5, CDC14A, CALCR, PRDM1, BNIP1,
GPNMB, LINC02560, LINC02762, CUL5, POP7, THEM5, SUCO, CAPNS2, EFCAB13, MRGPRX2, ZBED8, IL17F, PYDC5, FSTL5, NUPR1, OR52E2, MPP4, RGPD1, MPP2, LILRB1, KRTAP9-9, MS4A7, MS4A14, MAP1B, DNPEP,
JAML, ACVR2A, USP45, PCDHGB7, OR10T2, ABCA9, TAS2R16, SPANXN3, SETD9, SSB, EPN2, BAAT, NOX4, TTC36, GSTA2, OR5W2, FAM186A, PTHLH, RTP5, OR1R1, NT5C1B-RDH14, SGPP2, IGSF23, AKR1C1, OR51M1,
OR13C4, IFNA1, MRNIP, OR12D1, MAZ, TDRD3, OR2M2, STAT1, COL17A1, KRTAP5-2, GZMA, ABCA10, KLRC4-KLRK1, RNASE2, OR6C75, MRPL37, CFAP300, ZFX, NDRG1, SNCAIP, MARCKS, SYTL5, TRIM77, MAP4K2, WAS,
PDE6C, CTR9, NIPAL3, NCAM1, KRTAP4-6, SLC9B2, TET2, LARP7, MAGEH1, ABLIM3, PLN, GPHN, KRTAP10-7, SRD5A3, CTSC, KLK14, TBC1D22A, TOR3A, MRPL30, WBP2NL, ADAM18, NUDCD1, FMO4, PCSK2, CLEC4E,
NPIPB7, KCNMB3, PMPCB, TMT1A, FCRL4, OR4C13, S100PBP, H2AL3, SELE, TRIQK, CHTOP, GPR82, PREX2, KCNK2, DCAF8L2, GID4, ATPAF2, FUT8, ZNF391, SCN2A, LDLR, KCNK10, RHPN1, DRC2, GUCA1ANB-GUCA1A,
ABCA6, UBAP1L, USO1, SOCS2, EIF1AY, CUL4A, OR5A2, CD300LD, MMAA, HINT3, ASB9, TIA1, DNAAF3, MEF2C, PCDHB10, TRIM51, CHGA, ALS2, TLCD5, CFAP47, RRP12, PGAM4, A4GNT, LRRN3, KIR3DL1,
TRO, TMPRSS11F, ETV1, SLC39A6, KLRK1, NPIPB3, NPIPB4, CSAG2, ERCC4, KLF6, REG4, CLEC4M, HTN3, DNTT, CAMK1G, CCT2, USP20, GJA1, GTF2H1, ENPP5, HPS5, TRIM6-TRIM34, PIK3C2G, KCNE2, GPR65,
FAM13B, RESF1, CCDC125, ASIC2, OR5AR1, CASP1, CLDN2, ZNF268, TCP11, GCC2, MID2, OR4A16, NREP, A2M, ZFP42, MAGEA2B, DEFB113, GBP6, OR4D11, TCN1, OAT, CLASP1, ST3GAL3, PCDHB11, ZNF560,
ICE1, TAF13, SP140, MIS18BP1, ACP3, PCNA, ZNG1E, DNAJC5B, CLVS1, COL4A2, ACSM6, RNF19A, OR51I1, MEP1B, FYB2, POU1F1, NUDT11, SCGB1C2, DLX4, HMGN5, HMGCR, GCA, PYHIN1, AGO3, RNF141,
ZNF35, TIMM21, CD36, HEATR1, TUBB, FAM117B, TCEAL1, BLNK, ANTXR2, ENAM, PPP3CA, KIR3DL2, TINAG, COLEC12, LTBP1, HSFX3, CA3, APOOL, MYH8, GBA3, KLHL6, TPD52L1, SEMA3C, ALPK1, MYT1L,
SEMG2, FSHB, GCG, OR51F1, BHMT2, ASB14, FAM114A2, MFAP3, TM4SF1, NPNT, SGK3, OR6C3, RHBDD1, OR2L3, STOML3, GNE, OR8J1, HEATR6, MYH15, GPR63, CRB1, TTLL3, PHOX2B, GSTM5, AMY1C,
KRABD4, KBTBD3, SAMD3, TMEM200A, TMEM94, UGT2B28, OR6K3, SPINK13, MRPL10, LRRC46, IMMP2L, FMN1, CCR3, CPAMD8, KDM2B, PSMD1, PDHA2, EPC1, EXTL3, KCNJ13, CD69, OR2A5, C1QTNF9B, CMTM3, FNDC3A,
POLR3E, GTF2I, REXO2, SUFU, SPAG8, FGA, HSD17B13, OR11H1, OR11H12, RND3, EIF3C, RAB29, HADHB, MCUB, WBP2, SULF1, ZNF488, PCDHA9, IGSF1, CLNS1A, TAFA1, IL24, TMEM52B, MAGED2, ERCC8,
NDUFAF2, IL17D, ZNF610, FAM124A, GARIN6, PDS5B, TRAPPC3L, ATP7A, PGK1, OR7E24, C2CD4A, OR14C36, STAU2, TMPRSS11D, RBM12B, SMIM30, GLRX5, MS4A3, PNRC1, OMD, B3GLCT, MAP3K19, HEATR5B, EIF3B, SNX8,
EYA1, OR4N2, GPR137B, FKBP7, SP140L, VAMP4, PSMB6, GNAO1, JAM3, SPTLC3, TOP2A, NUDT15, WWTR1, CCDC149, TNKS2, SMIM19, COMMD3-BMI1, PFKM, TRIM22, ZNF212, PTGER2, PRICKLE1, SOS1, FHIP2B, DCTN6,
OR51B6, RTL3, OR51A4, PHF20L1, TSPAN19, LRRIQ1, OR13F1, LIFR, WASHC4, BCAS2, OSMR, LAMB4, TRIM54, HSPB3, ELAC1, OR4L1, PPIB, ROBO2, LIX1, CD163, ITM2C, OR11G2, METTL17, GZF1, TAS1R1,
SPAG6, POC5, CD200R1, ZNF793, GIMAP1, GIMAP1-GIMAP5, CD53, AKR1C4, THSD4, SPANXB1, POSTN, CRTAM, VN1R4, CCDC86, HLA-DOB, ADD3, SCGB1D2, SYCP2L, ARHGEF6, ADGRF1, CEACAM6, SOX4, TRDN, PGAP1, NDUFAB1,
TAAR1, SEMA6A, H2BW2, OTULINL, ARRDC4, DIDO1, KIT, DDC, ZNF396, RAD52, ACOT2, EFHC1, PAQR8, IKZF3, THYN1, ACAD8, FAM25G, DUS4L, SPRR2E, ZNF852, NCK2, WASH8P, CR2, GSTCD, SCLT1,
STYK1, AGR2, GAPT, NUTM2G, MIER3, TSPAN6, OR56A5, FBXL22, SPDYE18, TSLP, TMC3, RAB27B, RNF150, UBE2B, CDKL3, HINFP, AIFM2, FKBP1C, OR4N4, OR4N4C, PDE7B, CCDC82, JRKL, GPR45, CYP3A7-CYP3A51P,
KRT20, RAI14, KLHL8, RPS15A, LANCL3, FIS1, OR2T6, CILK1, TIPARP, TGM1, CSNK2B, VSIG4, DDX59-AS1, IL9R, OR52K1, OR1L6, HAO1, TM9SF4, ANGPT2, RAD23B, IFT54, H2AC20, GABRR3, TSC22D2, FBXO45,
SCYGR2, SLC25A40, PTPRC, DNALI1, LHX9, DNAH8, ZNG1F, SIAH3, POPDC2, HSPA9, ZNF737, TRPC5OS, ZNF283, PPY, ERI3, PRORP, RRH, MKRN3, CRIPT, OR8U3, KRTAP9-7, DNAJC15, AHSA1, GPR55, MED20,
TLL1, CERCAM, IRF1, FASTKD4, CDKN2C, OSTC, SPANXA2, SEPTIN7, DNAH17, GOLGA8S, GOLGA8F, TMIGD3, SREK1IP1, IL16, TMEM98, SUZ12, GLB1L3, OR10H4, FDFT1, INMT, ARID5B, ASF1A, GLT1D1, FIRRM, KBTBD13,
KMT2E, COPRS, OR2W1, UBQLN2, LHFPL5, ZNF518A, RNF185, DEFB114, MAML3, LIPN, ADAD1, CACNA1D, BIK, MAML2, GCNT2, GHRL, YIPF4, RICTOR, ADPRH, CDK1, KIF14, TOPBP1, ADAM28, PRKAR2B, LSAMP,
DDX5, GPM6A, SPACA1, AGFG1, LRRTM4, CITED2, KRTAP9-3, XPO7, DLC1, TERB2, KCNN4, ARL6, C1S, TMEM41B, NOTCH2, NOX1, ZAR1, GLRX2, KLRC2, PAICS, KRTAP10-11, UBE3C, TIGD2, FAM13A, SIN3B,
MED23, ENPP3, APELA, DEF8, OR4C5, H2AC4, DEGS1, OR51L1, MRO, CMBL, PNPLA7, NUMB, GORASP2, MTFMT, NDUFV1, TRPS1, NUP35, HIPK1, NLGN4X, BMP10, OR5M3, CXCL8, KRTAP1-5, SECISBP2L, H2AC14,
QRSL1, CRLS1, TCEANC2, KCND3, KLF7, SRPX2, ABCA8, NDUFS7, SLPI, SUSD6, CCDC192, MRLN, STPG2, PPT2, SPRR2D, NXPE4, IMPG1, APOBEC1, MRGPRX1, EDA, OR13C8, APEX1, NRROS, PIGX, MDFIC2,
ZNF883, TPCN2, NPIPB8, SMIM31, ADARB1, NT5M, OR5B2, TCHHL1, GKN2, UNC119B, MGST1, OR4C12, AP1AR, AMELX, SPEM1, CARD6, BROX, COL22A1, C1QTNF9, RNLS, STX7, CHRFAM7A, OR9A4, IL2RA, KDM3A,
OR6C2, RPL4, MC3R, ANXA1, ZSCAN5A, TMEM71, HIKESHI, MELK, RSAD2, CAMK2B, SESN1, ZDHHC2, CEP57L1, DOK1, PLA2G2A, OR5M11, TMEM14B, TMOD1, TRNP1, TMPRSS15, ASCL5, LCA5, ATRIP, PATE4, SEC16B,
FLAD1, OPALIN, STAB2, SMC3, CRCT1, TRIM39, ACSM3, KRT85, RPS20, PLA2G4A, TRIM44, AKAP6, BAZ2A, HERC2, OR10J1, SPANXN4, SLC30A10, SPRR1B, NCAN, EBF1, MRPL49, FAU, HOXC12, PLIN2, UBN1,
SPATA16, PNLIP, TMEM107, PNLDC1, CAPZA2, PECAM1, RAB14, TNN, MOV10, PLK1, HTR3C, APOL5, TXLNB, WASF2, DCK, SIAH1, RFX3, MPV17, MS4A5, EHF, STEEP1, ZNF530, CWC27, FGF10, RPS27L,
DDX18, PRMT9, SLCO1A2, WFDC13, NIPAL2, PTCH1, VANGL1, ARMCX1, BCAS1, SAMSN1, ATAD1, TIMM9, KIAA0586, ARHGAP12, AMY1B, AZGP1, VCX3B, CCDC50, SLCO1B3-SLCO1B7, SLC16A11, SMIM17, MLNR, RBPMS, SULT1B1, GJE1,
FOXG1, MBNL2, MSH2, TNPO1, IGSF8, OR5B17, SLC19A3, DEFB1, TMEM144, CENPC, HLA-DRB5, BTC, OR6C76, DBF4B, RAPGEFL1, CASP9, CUTC, GOLGA4, UBA5, WDR36, RB1CC1, YIPF6, CASQ2, EXT1, OR3A2,
CBL, CDKN1B, FBXW10, FIG4, TEKT1, CASP2, OR2T12, LEKR1, OR2H2, CABCOCO1, OSGEP, NIM1K, PPRC1, IL26, AGPS, PPIAL4A, PPIAL4C, CSRP3, NECTIN3, LRRC28, LCE1C, TMEM236, OR2AJ1, ACKR4, TRIM55,
ERICH3, UST, KCNS3, YPEL5, MECR, ARNT2, TAAR2, MBD3L2, SPAG11B, ZNF613, SPINK7, NAB1, DIPK1B, OR4E2, CROCC, CDA, C1QBP, CDH18, CCDC186, CPA6, KRTAP20-4, CRNKL1, TFAP2D, NUTM2F, GIMAP2,
OR1A1, PPIAP39, OR14J1, ZGRF1, KIF5A, BZW1, VPS41, TIGAR, ANKRD37, MT1HL1, PCDHB4, CD4, CHURC1-FNTB, RPS6KC1, MTUS1, MTNR1B, SLC45A2, FGF13, NXPE2, FAM209A, CHL1, DSG4, NBPF19, IGFL4, CIRBP,
MACC1, CD1C, PNLIPRP2, ATP13A1, ZNF710, PLPPR3, WDR11, CCDC54, TAB2, BCL2A1, KRT222, HLA-DRB1, ANKRD22, PLPPR2, LSM6, RAD51AP1, OTOGL, ZNF879, FGFBP1, CORO7-PAM16, CAV1, GNAZ, FAM170B, PI4KB, SERTM2,
BDNF, ZNF548, ABCD3, CTSS, RASGRP1, SLC9A9, TBC1D3I, SH2D1B, FOXB1, OR7D4, JCAD, ANO6, MRPL58, KCTD11, ASCL3, OR1L8, BHLHE22, ABHD2, SNX10, HIGD1B, ZBTB38, OR1A2, OR6C70, TMEM212, CRYGA,
ATF3, B3GALT2, LRRN4CL, SSU72L3, TMEM45A, TK1, CHIA, AFMID, CCDC148, CARD16, SYT4, OR2M4, PSMA5, FSD2, TMEM244, POLD1, RAP1B, AOX1, SLC22A12, KBTBD12, SPMIP7, MS4A10, OR5K2, IGFL2, AARS2,
PCDHB16, SERTAD4, CCDC181, CDYL, OR5L1, ADAM20, ST20-MTHFS, LDB2, MSR1, GDAP2, SERPINA2, WDR3, AGR3, ABHD5, PEX19, DNASE1L3, MTF2, CAPZA3, CLRN1, XDH, OR11H4, RHBDL2, PLCZ1, MINDY1, PRUNE1,
GUF1, NOL6, CABS1, SLF1, KRTAP4-5, CLCN3, PLEKHG1, SETDB1, HSDL1, ELP2, ZNF782, EIF3F, CLCN5, GOLGA7B, COL3A1, GALR1, KPNA2, SLC8A1, TOM1, THG1L, KPRP, RAB40AL, TMEM176B, SPSB4, TLR8,
DDIAS, CALHM4, ANKRD20A1, AMPD2, OR5AL1, LIPF, COASY, MARCO, DNAJC13, APPBP2, OR2B6, FGL2, GBP7, SQOR, RAPGEF6, LUZP2, SLC5A7, RIMS1, TMEM14C, GINS2, AKNA, PSMA7, FBXO22, DGCR6L, TAF11L11,
DNAJC28, TFB1M, TBC1D12, DYRK2, CCDC141, HGS, ESS2, HAS3, F2RL2, FNDC9, KRT7, DEFB115, ABHD4, B3GALNT2, SDHAF4, STXBP3, CCNI2, CRISPLD1, RANBP17, OR12D2, KIAA0232, STAC, TRPC1, AIG1, CHST7,
PPID, IFITM3, RNASEH2B, BPIFB4, TEDC2, DYNLT3, PAQR3, MLC1, CACNA1E, SNRPG, OR2AP1, CDK16, OR4F3, GAGE10, NEK6, LCN15, UQCRC2, SPRR4, HPSE2, TUBB8, HSPA4L, PTGES2, BSCL2, SEC24A, ZCCHC9,
DHX40, CYP4B1, IDO2, TMEM117, PLAC8, NUDC, PDHX, NAALADL2, GJB5, ADO, OVOL2, PFKFB2, LXN, SELENOP, TNFAIP2, SINHCAF, ACMSD, KCNS2, MUSK, RAB18, RXFP1, HYI, ZNF621, OR2M5, SVIP,
ZMAT4, CMTM7, RFPL4AL1, GOLPH3L, GRAP2, KLHL29, OR4C3, STEAP1, DAAM2, UNC13C, H3-4, SPIN2A, ELP4, CNTD1, ADRA1B, COA3, CD1E, TPRN, IMMP1L, SLC1A7, KMT5C, RWDD2A, UGT1A9, ARMC8, SLAIN2,
MNDA, LIN7C, DDX3X, ABHD17C, ZNF479, ITLN1, CD101, TCP11L2, PHAX, OR6C65, PDYN, FRY, CALCRL, RAB2B, OR5P2, MYCBP, ZFYVE16, IDH1, LCE1B, KBTBD11, CYP8B1, TMEM63C, PCDHB7, OR5B12, CDV3,
ADGRL3, TMEM62, EPYC, MTOR, PRCP, OR8A1, CALHM5, TRIM43, IFIH1, CD226, BFSP2, RPE65, MRPL32, TRAF3IP2, ENPP7, HSFX1, UGT3A2, FTSJ1, GID8, NCF1, VIM, MMP26, CNTN2, SLC2A3, CEP120,
SMC4, NPEPL1, LRRC39, PSMA2, SNX13, WWOX, DHTKD1, OR2D3, FBXO15, DAPP1, CHMP7, GRPR, MOB4, LCA5L, AMTN, KIR2DL3, NOP14, GRK4, FNDC3B, SOAT1, OBI1, SLC17A8, MYCBP2, NAE1, PCDHA11,
TYRO3, TCTN2, UGT2A1, MYLK4, SLC61A1, GPD1L, TAS2R46, ANKRD49, MRE11, HELB, SMIM8, PRELID2, NUBP2, EIF4EBP3, GRAMD2B, OTOL1, MACIR, POLR3F, SCML4, H2BC15, YIF1B, OR8J3, CALU, MBD3L5, OR10A5,
IHO1, KRT10, GSTA1, TTBK1, NTS, WDR75, NUSAP1, PALM, PHC1, RADX, PCDHA6, CXCR1, LAMP5, RTCA, SLC35A1, OR10G8, CTAGE8, WDR41, ZNF564, TYMS, PARD3, MAP3K4, HELQ, TMEM135, MRPS18C,
CCDC127, HOXD11, SCN9A, LELP1, ZNF546, UGT2B11, NRM, DRC7, SCN8A, ARHGAP11A, FAM3B, TYW5, IFNA13, MAIP1, KRTAP20-3, GHR, IL17RD, ARHGEF26, MAGED4, NBPF12, TUBGCP5, CLCA2, STARD6, CCDC198, RBM7,
OR2T7, RBPJL, CHPT1, STK35, CPE, ZNF551, TOMM20L, MECP2, SLC71A2, CHRNA1, TMPRSS13, RNF138, CFAP20, ANKRD18A, BLOC1S4, KAT14, ZBBX, FASLG, FCRLB, OLR1, NT5E, MEF2A, PLPPR5, ZNF200, MRPS30,
CD300LG, SIPA1L2, PRKD1, HSF2, LPL, RHOJ, RAB9A, CSRP1, INPP4A, ZNF513, PLEKHN1, P2RY13, ITGBL1, SESN2, ST8SIA1, SFTPA2, PPP1R12B, GUCY2C, DIRAS3, N4BP2, RCOR3, OR5H6, NEIL2, MAT2B, BMERB1,
OR9G9, PCDHGB2, FAM81B, H4C7, SCUBE2, EVC, OR5H15, TTPAL, UTRN, TUSC3, SUCLA2, TLR10, AGPAT4, CA9, BRS3, TNFSF15, MPEG1, SLFN12, CNTN5, RHCE, MGAT4C, OTOP3, PCDHGA3, KRTAP19-5, MCF2,
OSTF1, NMRK1, GLRA2, PCDHA7, SCYGR8, P2RY12, APOL3, SS18L2, CCL19, SNTG1, CEP55, ZIC1, PWWP3A, LYZ, AGAP6, ANKUB1, NAALAD2, PPP1R9A, CLU, TCP11L1, CCDC14, FXYD6-FXYD2, ASB11, FKBP3, UTP4,
MT1B, TCF7L2, MAGEB5, MYH4, CRTAP, TMEM50A, PAGE2B, XPOT, CENPO, TAS2R4, NCSTN, PCDHB12, RSRP1, PTRHD1, COPA, HYLS1, SNRNP48, HERPUD2, PYDC1, RCE1, UGT2B15, NSF, SLC38A6, CD9, CCDC18,
TEK, TRMT5, TBC1D7, STIM2, LAIR2, PXMP2, KRTAP19-6, ACOX3, TRAF1, CHML, TMEM165, RASA2, SMARCC1, MTMR2, ASIC3, TRAK2, FBXO40, IRF2-DT, TMPO, TYRP1, LAMB3, TRIM23, RTKN2, LEAP2, CYP2D7,
GLMP, CENPQ, RAVER2, VAMP8, GGCX, NDUFS4, LIPI, CREB3L4, MMUT, ERICH6B, TRPM3, NISCH, TNFSF13B, CREBZF, LGSN, KLHL10, AQP9, KRTAP21-2, NBPF1, FUT4, MED31, PIWIL4, IFTAP, DISC1, JPH2,
MMP9, SLC43A3, ATP6V1G1, RAB6D, DDRGK1, OXSM, VLDLR, GSTM1, COLEC11, ALG1L2, BDP1, PIP4P2, CCL13, OR4C15, NRAS, LRGUK, OR2T35, PCDH10, POC1B-GALNT4, TMEM182, WDR74, EMC1, CHD8, RAB26, SLC67A2,
STRC, HRCT1, CPSF6, OR10AG1, EIF2S3B, PDGFD, FAM161A, LRRC63, SCARB2, MAPK7, SNTN, PARP16, TCHP, PALS2, SAP30, FLRT3, LMOD3, SMOX, FEM1C, DEFB105B, GAGE12B, H3-3A, MT2A, CEP350, CD84,
SLC35G3, OTOR, NAPEPLD, IFRD1, NEDD9, TBC1D13, GGPS1, HTR2A, DNAJB6, CDK14, CC2D2B, GNL3, ITGA6, ARTN, ZNF138, CD200, GPR87, INSYN2B, LYAR, CPA4, RGPD5, RBPJ, ARF6, GRINA, OMA1,
ZBTB20, DCAF8, MMP10, ZDHHC5, PLXDC1, ZNF502, PDE6G, AMBP, FSBP, MIA, PDIK1L, PCSK9, HPGDS, USP17L10, JADE2, CARMIL1, CCNP, HIGD2A, LMOD2, C4BPA, SAV1, OR4D2, PRKACB, FUZ, PM20D1,
SLC17A3, LRRFIP2, RASSF8, OCM2, SELPLG, PCDHA3, OR4F6, CXCL11, LMNTD1, SF3B4, DYNC1I2, KRTAP29-1, DAAM1, SLC6A13, DNA2, LYG2, HCAR3, GPATCH11, ZC2HC1A, SPINT2, ETNK1, STON1-GTF2A1L, MTR, POU2AF2, ABCE1,
OR6P1, LSM14A, HSFY2, ATXN7L1, DEFB103A, UBC, CENPH, IFT172, ZZZ3, DEUP1, XCL1, ARFGAP2, MAP9, CNOT6, VGLL1, PLAAT1, MTFR1, CDC42SE2, TRAM1L1, TRIM64B, TRIM61, AWAT2, ZNF23, LRRC37A3, IGSF11,
SSMEM1, IFNA8, TMEM183A, TEX55, GTF3C1, ALDH1A1, CAMSAP3, PROC, KATNIP, AREG, ARHGEF33, CFAP20DC, LDLRAD3, ZBTB35, FRG2B, XKR9, SSTR1, SLC5A2, FRG2, SUOX, GOLGA8B, SMR3B, IL33R, PIN4, IL18R1,
LHCGR, ATP6V1G3, CAPN7, ADAM10, SNAPC1, MYOZ1, CYP27B1, OR2B2, TAS2R30, WIPF2, STING1, SMPD2, DLX6, TMEM218, CCDC61, PXDNL, OCA2, CA5B, HTR1A, LANCL2, MAGEC3, B3GNT2, AFF1, SH3BP5L, KLRC3,
TATDN3, KRTAP12-3, SOX17, ODAD2, GLRB, SRPRB, AFTPH, RBP4, IFT122, BMP5, RPL38, UBN2, NAA50, SUMF2, SLC39A10, ATP6V1A, MAP1LC3C, PRR19, SERPINB11, EFCAB5, SPATA32, FPR2, RCAN1, MIGA1, SMIM40,
MAT1A, XCL2, FLG, WDPCP, CCAR1, GPR18, TTC33, DDX53, STAP2, SGK1, CIITA, RNF20, OR4Q2, PGAP4, BTG4, KCTD13, CCL18, DNAJC12, ESF1, PCDHGB3, GSN, RBM28, ELOA, SRD5A1, COPS3,
NSUN2, GOLT1A, GOSR2, ADH1B, IFT56, ITGB4, ZNF154, MGAM2, OAS1, PTPRF, RBL1, ANKS4B, TDRD15, LRRC8B, LAMA2, TUBGCP4, COL21A1, SP100, PSMD14, OR52B2, CLIP4, OPTC, SSX4, IFNA14, NLRP14,
IGBP1, ZNF214, TMX1, STK32A, GOLGA8T, GOLGA8Q, GOLGA8N, GOLGA8H, GOLGA8J, CRNN, CD38, ZNF765, IQCN, SBSPON, IGHMBP2, MRPL21, CTRC, LECT2, XXYLT1, TCEAL4, DPEP2, SDE2, ALDH1L2, ALDH6A1, PCDH15,
DLGAP4, WNT16, CAV2, ENPP4, SPPL2B, LSM7, KBTBD8, NDFIP2, DZIP3, ACRBP, RTCB, CIP2A, CACNG3, ZNF234, OPN1SW, DYNLL2, CNOT10, MS4A6E, GATM, AFG2B, TMEM128, LRFN3, ZNF136, RNF43, OR10G7,
PACRG, OR5T2, TRIB3, OGFOD2, CENPN, ZNF24, ANO5, RPAIN, HOMEZ, PPP1R3A, FCRL5, GPHB5, SLC11A1, OR10X1, TNK1, GAPDHS, OR5H1, PRR23D2, NMS, METTL22, ERC1, RNF128, RMND5B, YPEL1, CSTPP1,
IMPG2, USP7, THEMIS, SOCS5, FCGR1A, TMEM141, PITRM1, ERICH2, KCNJ8, NUP107, ODAM, SCG2, UBE2U, PLIN1, LCE1D, ARHGAP29, OR8H1, GPA33, ENO4, ZNF670, MUC19, RNF148, EXOC6, MNS1, CEBPZOS,
OR2T5, SLC18A1, TSHZ2, APOA2, KLF11, PKHD1, SF3B1, ERGIC2, MAPK6, PSMD7, LCE5A, SEMA6D, POLG2, DNAJC25, DNAJC25-GNG10, LUC7L2, DYNC2LI1, TXNDC12, OIT3, PPP1R15A, SLC18B1, ZNF483, EHHADH, PYROXD1, ARHGAP11A-SCG5
